microRNA set: WP1268 Diurnally regulated genes with circadian orthologs
Species: Mus musculus
Database: miEAA, miRWalk Pathways mature

microRNAs (25):
mmu-miR-301b-3p mmu-miR-190a-5p mmu-miR-181a-5p mmu-miR-541-5p mmu-miR-30e-5p mmu-miR-122-5p mmu-miR-155-5p mmu-miR-425-5p mmu-miR-149-5p mmu-let-7b-5p mmu-miR-494-3p mmu-miR-15a-5p mmu-miR-34b-5p mmu-miR-340-5p mmu-miR-26a-5p mmu-miR-7b-5p mmu-miR-19b-3p mmu-miR-124-3p mmu-miR-142a-3p mmu-miR-17-5p mmu-miR-9-5p mmu-miR-324-3p mmu-miR-297a-5p mmu-miR-758-3p mmu-miR-362-5p
